# Down syndrome

Organism: Homo sapiens
Source: Alliance of Genome Resources disease annotations
Evidence codes: IAGP association of genotype and phenotype; IDA direct assay; IEA electronic annotation; IEP expression pattern; IMP mutant phenotype

A chromosomal duplication syndrome that is characterized by flat-looking facial features and weak muscle tone (hypotonia) in infancy and is caused by trisomy of all or a critical portion of chromosome 21 and is associated with intellectual disability.

Associated genes (53):
- ACTR1A (actin related protein 1A): marker, IEP PMID:11829462
- ARPC4 (actin related protein 2/3 complex subunit 4): marker, IEP PMID:12054546
- BNIP1 (BCL2 interacting protein 1): marker, IEP PMID:15716609
- BRIP1 (BRCA1 interacting DNA helicase 1): marker, IEP PMID:25391381
- CBS (cystathionine beta-synthase): implicated via orthology, IEA based on CYS4 (Sce)
- CTSS (cathepsin S): marker, IEP PMID:7717452
- DBN1 (drebrin 1): marker, IEP PMID:12009525
- DCC (DCC netrin 1 receptor): implicated via orthology, IEA based on fra (Dme)
- DOP1A (DOP1 leucine zipper like protein A): implicated via orthology, IEA based on pad-1 (Cel)
- DOP1B (DOP1 leucine zipper like protein B): implicated via orthology, IEA based on pad-1 (Cel)
- DSCAM (DS cell adhesion molecule): implicated via orthology, IEA based on Dscam1 (Dme)
- DSCAML1 (DS cell adhesion molecule like 1): implicated via orthology, IEA based on Dscam1 (Dme)
- DYRK1A (dual specificity tyrosine phosphorylation regulated kinase 1A): marker, IEP PMID:18658135; IEP PMID:18696092 | implicated via orthology, IEA based on Dyrk1a (Mmu), Dyrk1a (Rno), mbk-1 (Cel), mnb (Dme)
- DYRK1B (dual specificity tyrosine phosphorylation regulated kinase 1B): implicated via orthology, IEA based on mbk-1 (Cel), mnb (Dme)
- DYRK2 (dual specificity tyrosine phosphorylation regulated kinase 2): implicated via orthology, IEA based on mbk-2 (Cel)
- DYRK3 (dual specificity tyrosine phosphorylation regulated kinase 3): implicated via orthology, IEA based on mbk-2 (Cel)
- ERCC2 (ERCC excision repair 2, TFIIH core complex helicase subunit): marker, IEP PMID:9714461
- ERCC3 (ERCC excision repair 3, TFIIH core complex helicase subunit): marker, IEP PMID:10328528
- FABP3 (fatty acid binding protein 3): marker, IEP PMID:15068254
- FMR1 (fragile X messenger ribonucleoprotein 1): implicated via orthology, IEA based on Fmr1 (Dme)
- FXR1 (FMR1 autosomal homolog 1): implicated via orthology, IEA based on Fmr1 (Dme)
- FXR2 (FMR1 autosomal homolog 2): implicated via orthology, IEA based on Fmr1 (Dme)
- GART (phosphoribosylglycinamide formyltransferase, phosphoribosylglycinamide synthetase, phosphoribosylaminoimidazole synthetase): marker, IEP PMID:9328467
- GDI2 (GDP dissociation inhibitor 2): marker, IEP PMID:11771757
- HNMT (histamine N-methyltransferase): marker, IEP PMID:11880199
- HSPD1 (heat shock protein family D (Hsp60) member 1): marker, IEP PMID:12515899
- IGFBP3 (insulin like growth factor binding protein 3): marker, IEP PMID:9469274
- ITSN1 (intersectin 1): implicated via orthology, IEA based on Dap160 (Dme)
- ITSN2 (intersectin 2): implicated via orthology, IEA based on Dap160 (Dme)
- MEIS3P2 (Meis homeobox 3 pseudogene 2): implicated via orthology, IEA based on CUP9 (Sce)
- MMP9 (matrix metallopeptidase 9): implicated, IDA PMID:24519975
- MTHFD1 (methylenetetrahydrofolate dehydrogenase, cyclohydrolase and formyltetrahydrofolate synthetase 1): marker, IEP PMID:15068241 | implicated, IAGP PMID:25671679
- MTHFR (methylenetetrahydrofolate reductase): implicated, IAGP PMID:16489479
- NAPB (NSF attachment protein beta): marker, IEP PMID:11244216
- NEO1 (neogenin 1): implicated via orthology, IEA based on fra (Dme)
- PCNT (pericentrin): marker, IEP PMID:22552340; IEP PMID:23979692
- POFUT2 (protein O-fucosyltransferase 2): implicated via orthology, IEA based on pad-2 (Cel)
- RCAN1 (regulator of calcineurin 1): implicated via orthology, IEA based on rcan-1 (Cel), sra (Dme)
- RCAN2 (regulator of calcineurin 2): implicated via orthology, IEA based on rcan-1 (Cel), sra (Dme)
- RCAN3 (regulator of calcineurin 3): implicated via orthology, IEA based on rcan-1 (Cel), sra (Dme)
- RELN (reelin): marker, IEP PMID:20025970
- RPLP0 (ribosomal protein lateral stalk subunit P0): marker via orthology, IEA based on Rplp0 (Rno)
- RPLP0P6 (ribosomal protein lateral stalk subunit P0 pseudogene 6): marker via orthology, IEA based on Rplp0 (Rno)
- SDSL (serine dehydratase like): implicated via orthology, IEA based on cysl-2 (Cel)
- SNAP25 (synaptosome associated protein 25): implicated, IDA PMID:12499044
- SOD1 (superoxide dismutase 1): implicated, IMP PMID:15464862
- SRSF4 (serine and arginine rich splicing factor 4): marker, IEP PMID:16847874
- SYNJ1 (synaptojanin 1): implicated via orthology, IEA based on Synj (Dme), unc-26 (Cel)
- SYNJ2 (synaptojanin 2): implicated via orthology, IEA based on Synj (Dme), unc-26 (Cel)
- TGIF2 (TGFB induced factor homeobox 2): implicated via orthology, IEA based on CUP9 (Sce)
- TGIF2LX (TGFB induced factor homeobox 2 like X-linked): implicated via orthology, IEA based on CUP9 (Sce)
- TIMP1 (TIMP metallopeptidase inhibitor 1): marker, IEP PMID:24519975
- TUBA1A (tubulin alpha 1a): marker, IEP PMID:21262400

Shown not to apply (1):
- MTHFD1 : not implicated, IAGP PMID:22339736

Further genes annotated to more specific terms (1):
GATA1

Identifier: DOID:14250
Synonyms: 47,XX,+21; 47,XY,+21; complete trisomy 21 syndrome; Down's syndrome; Down's syndrome - trisomy 21; Downs syndrome
Parent terms: is a intellectual disability; is a Trisomy; is a Multiple Abnormalities
Child terms with annotated genes: transient myeloproliferative syndrome (1); myeloid leukemia associated with Down Syndrome (1)
